# restless legs syndrome

Organism: Mus musculus
Source: Alliance of Genome Resources disease annotations
Evidence codes: IEA electronic annotation; TAS traceable author statement

A central nervous system disease characterized by throbbing, pulling creeping or other unpleasant sensations in the legs and the irresistible urge to move them.

Associated genes (9):
- Btbd9 (BTB domain containing 9): implicated, TAS (Btbd9<tm1c(EUCOMM)Wtsi>) PMID:32446853; TAS (Btbd9<Gt(RRE078)Byg>) PMID:22678064; TAS (Btbd9<tm1c(EUCOMM)Wtsi>) PMID:31715135; 1 more | implicated via orthology, IEA based on BTBD9 (Dme)
- Cnp (2',3'-cyclic nucleotide 3' phosphodiesterase): marker via orthology, IEA based on CNP (Hsa)
- Drd3 (dopamine receptor D3): implicated, TAS (Drd3<tm1Dac>) PMID:15601940
- Meis1 (Meis homeobox 1): implicated, TAS (Meis1<em1Rihw>) PMID:38314840 | implicated via orthology, IEA based on CUP9 (Sce), unc-62 (Cel)
- Meis2 (Meis homeobox 2): implicated via orthology, IEA based on CUP9 (Sce), unc-62 (Cel)
- Meis3 (Meis homeobox 3): implicated via orthology, IEA based on CUP9 (Sce), unc-62 (Cel)
- Ptprd (protein tyrosine phosphatase receptor type D): marker via orthology, IEA based on Ptprd (Rno)
- Slc11a2 (solute carrier family 11 (proton-coupled divalent metal ion transporters), member 2): marker via orthology, IEA based on SLC11A2 (Hsa)
- Trf (transferrin): implicated via orthology, IEA based on TF (Hsa)

Identifier: DOID:0050425
Synonyms: Ekbom syndrome; hereditary acromelalgia; PERIODIC LIMB MOVEMENTS IN SLEEP; Restless Legs; Restless Leg Syndrome; WED
Parent terms: is a syndrome; is a Intrinsic Sleep Disorders; is a Parasomnias
